# Macrocephaly, Dysmorphic Facies, and Psychomotor Retardation

Organism: Rattus norvegicus
Source: Rat Genome Database disease ontology annotations
Evidence codes: ISO sequence orthology

An autosomal recessive neurodevelopmental disorder characterized by large head and somatic overgrowth apparent at birth followed by global developmental delay.

Genes annotated directly (2):
- Erc1 (ELKS/RAB6-interacting/CAST family member 1): ISO from ClinVar PMID:25741868
- Herc1 (HECT and RLD domain containing E3 ubiquitin protein ligase family member 1): ISO from OMIM; ISO from ClinVar PMID:25741868

Identifier: DOID:9000271
Synonyms: HERC1-RELATED DISORDER; MDFPMR
Parent terms: is a Facies; is a Macrocephaly; is a Psychomotor Disorders
